Organism: Mus musculus (genes given as human orthologs)
Source: Harmonizome dataset ChEA Transcription Factor Binding Site Profiles
Set type: transcription factor binding site profile
Association: gene-transcription factor binding site profile associations from low-throughput or high-throughput transcription factor functional studies
Measurement: association by data aggregation

Genes (755):
AADACL4, AARSD1, ABCD2, ACP6, ACRBP, ACSF3, ACSM3, ACTG2, ACTR6, ACYP1, ADAM1A, ADAMTS10, ADAMTS4, ADGRF3, AKT3, ALDH7A1, ALOXE3, AMD1, AMER2, AMOTL2, AMPD3, AMT, ANGPTL3, ANK2, ANKRD33,
ANKRD52, ANKRD55, ANO6, ANP32E, ANXA6, AP3B1, AP4S1, APBB1IP, APOF, APP, APTX, AREL1, ARG1, ARHGAP18, ARHGAP39, ARHGEF11, ARHGEF28, ARIH2, ARL15, ARPC2, ASAP1, ASB2, ASB4, ASPG, ASRGL1,
ATCAY, ATG16L1, ATOH1, ATP13A3, ATP1A2, ATP5IF1, ATP5PO, ATP6V0D2, ATP6V1C1, ATP6V1G3, ATP8B4, AXIN1, B3GNT2, B4GALNT3, BANF2, BAP1, BATF3, BAZ2A, BAZ2B, BCAT1, BHLHE41, BIN1, BLTP3B, BNC1, BRD2,
BRD3, BTBD2, BTC, BYSL, C11orf71, C1QL1, C4B, CACNA1S, CANT1, CAPZA2, CARD10, CAVIN1, CBL, CBR1, CCDC28B, CCDC6, CCDC80, CCL2, CCL3, CCL8, CCN2, CCNB2, CCNI, CCR2, CCR3,
CCT8, CD244, CD300LB, CD300LD, CD44, CD47, CD6, CD69, CD9, CDC42, CDC42BPG, CDC6, CDH3, CDIP1, CDKN1A, CDKN2D, CDO1, CEP170, CEP19, CEP295NL, CFAP410, CFLAR, CHCHD6, CHPT1, CHRNE,
CHST3, CIBAR2, CIMAP1C, CIMIP2B, CIPC, CLDN15, CLEC10A, CLEC2D, CLEC4D, CNIH4, CNN2, COIL, COL11A2, COL4A5, COQ8A, CORO2A, CORO6, CPEB3, CPT1A, CRADD, CRH, CRYGD, CSF2RBP1, CSNK1G2, CSTPP1,
CTNNBIP1, CTNND1, CTU2, CXCR4, CXCR6, CYB561, CYCS, CYGB, CYP1B1, CYP4F2, CYTH3, CYTH4, CYTIP, DAO, DAPK1, DCAKD, DCTN6, DDHD1, DENND2A, DGAT1, DGKZ, DHRS3, DHRS7B, DIPK1B, DIRAS2,
DMP1, DNAAF5, DNAH1, DNAH8, DNAJC15, DNAJC7, DNMT3A, DOCK8, DOK1, DPPA3, DSE, DTNBP1, DTX4, DUSP15, DUSP6, DYRK3, ECHDC2, EDEM1, EEF1A1, EEPD1, EHD1, EID3, EIF2AK4, EIF2B2, EIF3B,
EIF5A, ELK3, ELMOD2, EML5, EMP1, ENPP5, ENTPD6, EPAS1, EPCAM, EPOP, ERN1, ESRRA, ETFA, EXTL2, FABP5, FABP9, FAM169BP, FAM217A, FAM234B, FAM8A1, FANCE, FBF1, FBH1, FBXL14, FBXO22,
FBXO4, FCRLA, FEM1C, FGD4, FGF7, FKBP6, FLACC1, FLYWCH1, FMNL2, FMNL3, FNBP1, FNIP1, FOS, FXN, FYB1, GABBR2, GALNT6, GARIN4, GARS1, GAS2L3, GBGT1, GCC2, GCNT1, GCNT2, GDAP1L1,
GET4, GGA1, GGA3, GGTA1P, GJA10, GJC2, GLDC, GLIPR1L2, GMCL1, GMEB1, GMNN, GNA12, GNA13, GP5, GP9, GPR137C, GPR155, GPRC5C, GRAP2, GRB2, GRHL1, GRIFIN, GRM4, GSAP, GSDMA,
GSDMD, GSTO1, HAUS8, HDC, HELB, HERC1, HILPDA, HIVEP2, HIVEP3, HM13, HMG20A, HMGCS2, HPCAL1, HPGDS, HRH4, HSD17B2, HSPA13, ICE2, ID2, IFIH1, IFNAR2, IFNB1, IFT22, IKBKE, IL10RA,
IL17RE, IL6R, INSC, INSIG1, INTS10, IP6K3, IRAG1, IRS2, ITGB5, ITLN1, ITSN1, JMJD1C, JUN, KANSL1, KANSL1L, KARS1, KATNBL1, KCNA2, KCNG3, KGD4, KIF23, KIF27, KLF10, KLF6, KLF7,
KLHDC1, KLHDC8A, KLHDC9, KLHL27, KNG1, KNSTRN, KRT80, LCP1, LCP2, LENG9, LGI2, LILRB3, LIPA, LIPC, LIX1, LMNB2, LOC285423, LPAR3, LPAR5, LPCAT3, LPXN, LRCH1, LRP1, LRP4, LRRC8C,
LRRK1, LTA4H, LY9, LYPD3, MACROH2A1, MADD, MAGI2, MAGOHB, MALAT1, MAML1, MAP3K14, MAP3K3, MAP3K5, MAP3K8, MAPKBP1, MBD6, MC1R, MEAK7, MED1, MED20, MED4, METRNL, METTL8, MGA, MGAT1,
MGAT5, MGST1, MIF4GD, MIR103A2, MIR142, MIR598, MIR874, MKKS, MLLT1, MORN4, MPHOSPH9, MPZL1, MRC1, MRPL4, MRTFB, MS4A2, MSH6, MST1, MSTO1, MTCL2, MTDH, MTHFD1L, MTHFSD, MTPAP, MTPN,
MTUS2, MUSTN1, MXI1, MYADM, MYH9, MYLIP, MYO18A, N4BP2, NAA30, NAF1, NAV1, NBR1, NDST1, NDUFB3, NDUFB9, NECAP1, NENF, NEUROD2, NEUROG1, NHERF1, NIBAN1, NME1, NOAZFP, NOD1, NOD2,
NOL4L, NOTCH1, NPAS4, NPY, NRBF2, NSMCE1, NTNG1, NUCLEOLIN, NUDT15, NUFIP1, NUP58, NVL, OCLN, OLIG2, ONECUT1, OPLAH, OPRL1, OR2AG2, OR2B11, OR2D2, OR2V2, OR56B4, OTUD3, OTUD7B, OVOS2P,
OXSR1, PACRG, PALM, PAN3, PAPSS1, PARM1, PARVB, PATL1, PDIA2, PDIA5, PDIA6, PDPK1, PDRG1, PECAM1, PEDS1, PELP1, PFKM, PGF, PGM1, PGM2L1, PGM5, PHGDH, PHLDA1, PIAS1, PICALM,
PIGM, PIGX, PIK3C2B, PIK3CD, PIK3R5, PIK3R6, PIM3, PKDCC, PLA2G3, PLCXD2, PLEKHM3, PLEKHO1, PLEKHO2, PLOD1, PLPP1, PLPP7, PLRG1, PLXNA1, PM20D1, PML, PNPT1, PODXL2, POLA2, POLD4, POLR1A,
POLR3GL, POM121L2, POMT1, PPIL4, PPP2R3C, PREX1, PRKCE, PRKCH, PRND, PRR15L, PRXL2C, PSEN2, PSMB4, PSMB6, PTBP3, PTGR2, PTPN2, PTRH2, PVT1, PYGB, QTGAL, RAB17, RAB19, RAB20, RAB21,
RAB33B, RAB37, RAB8B, RAD21, RANBP6, RAPGEF1, RAPSN, RARS2, RASGEF1B, RASSF2, RASSF5, RASSF8, RBM46, RBP7, RCC1, RCSD1, RERE, RETN, RFLNA, RGL1, RGS1, RGS13, RGS8, RHOT1, RIMS3,
RIMS4, RND1, RNF114, RNF135, RNF144B, RNF180, RNF24, ROBO1, ROCK2, RPAP3, RPL6, RPLP1, RPRD1B, RPS6KL1, RRAGA, RTP3, S100A16, SACK1F, SACS, SART3, SCAMP1, SCAND1, SCD, SCPEP1, SCYL2,
SDCBP, SEC24C, SELE, SEMA3F, SENP2, SENP5, SEPTIN10, SEPTIN9, SERPINA3, SERPINB7, SERTM1, SGK1, SH2D3C, SH3TC1, SHB, SHC4, SIGLEC1, SIN3B, SIRAL1, SLA, SLAMF9, SLC15A3, SLC16A10, SLC16A11, SLC20A1,
SLC22A3, SLC23A2, SLC25A28, SLC25A51, SLC28A2, SLC29A4, SLC30A2, SLC39A10, SLC39A7, SLC49A4, SLC4A1AP, SLC9A3, SMDT1, SMIM20, SNX10, SNX22, SNX5, SNX6, SOCS3, SOCS6, SOCS7, SOD1, SOS1, SOST, SOWAHC,
SPAG4, SPATA22, SPG21, SPG7, SPIC, SRD5A2, SRF, SRSF3, SSTR4, ST7L, STAT5B, STK10, STK38, STMN1, STRA8, SUN1, SUPT6H, SUSD1, TAAR9, TAF5L, TAFA3, TATDN2, TBC1D1, TBC1D22A, TBL1XR1,
TBXAS1, TC2N, TDRD7, TEKT3, TEKT5, TESMIN, TEX44, TGFBR1, TGFBR2, THUMPD1, TICAM2, TLE5, TMA7, TMBIM6, TMCC1, TMEM115, TMEM120A, TMEM121B, TMEM126B, TMEM130, TMEM140, TMEM183A, TMEM201, TMEM218, TMEM231,
TMEM242, TMEM247, TMEM39B, TMEM68, TMEM72, TMEM86B, TMPRSS7, TMX4, TNFAIP3, TNFSF4, TNIP1, TNIP3, TNNC1, TOMM20, TRAIP, TREX2, TRIP11, TRMT44, TSFM, TTC3, TTLL9, TTYH1, TUBA1C, TUBA3E, TXN2,
UBASH3B, UBE2G2, UBE2V1, UBIAD1, UBTD1, UCK2, UCN2, UCP1, UGGT2, UHMK1, UNC13B, USP18, USP49, USP6NL, VAV2, VIM, VMP1, VPS26C, VPS54, VSTM5, VWF, WASL, WDFY3, WDR47, WDR59,
WDR91, WDSUB1, WEE1, WFDC3, WNT11, WNT5B, XIRP1, XKR7, XPO5, XRCC3, XTBD1, XXYLT1, YBX2, YBX3, YDJC, YWHAG, ZC3H15, ZFP37, ZFP90, ZMYND8, ZNF205, ZNF213, ZNF32, ZNF395, ZNF410,
ZNF608, ZNF638, ZNRF4, ZSCAN10, ZYG11A

Set: PPARG-20176806-THIOMACROPHAGE-MOUSE
Study: PMID:20176806
